Stat1 (signal transducer and activator of transcription 1)
Mus musculus, RegNetwork

Targets (950):
0610038B21Rik, 0610040F04Rik, 1700012D01Rik, 1810010H24Rik, 2410137M14Rik, 2500004C02Rik, 2610016A17Rik, 2810433D01Rik, 4732471J01Rik, 4833419F23Rik, 4921511C10Rik, 4921531C22Rik, 4930542C21Rik, 4931440J10Rik, 6330418K02Rik, A630012P03Rik, A630075F10Rik, A830009L08Rik, Abcc4, Abcd1, Abi1, Ablim1, Acaa2, Actb, Actbl2,
Adam29, Adamts1, Adamts12, Adgrl2, Adss, Aebp1, Aff2, Agt, Ahr, Alg14, Alkbh4, Ambp, Amigo3, Anapc2, Angpt1, Ank3, Ankrd28, Ankrd39, Anks1, Ap5b1, Apbb1, Apbb2, Aprt, Arf3, Arfgap2,
Arfgef3, Arhgap1, Arhgap36, Arhgap44, Arhgef1, Arid4b, Arl4c, Arpc1a, Arpc5l, Arrdc5, Ascl3, Asph, Asxl1, Atf3, Atp1b4, Atp5pd, Atxn7l2, AV039307, B2m, B4galnt1, BC088983, Bcl2l12, Bcl6, Bclaf1, Bet1,
Bhlhe22, Bik, Blm, Bmpr1b, Bmpr2, Boc, Brat1, Brd2, Btbd9, Btf3, Btrc, C1qc, C1ql3, C1qtnf1, C2, Cacna1d, Cacna1f, Calb2, Camk2a, Camk2b, Camk2d, Camk2g, Camta1, Cap1, Card9,
Casp1, Casp4, Casp8, Cbl, Cc2d1a, Ccdc14, Ccdc25, Ccdc6, Ccdc71, Ccdc78, Ccdc92b, Ccl2, Ccnd1, Ccnd2, Ccnd3, Cd274, Cd4, Cd44, Cd74, Cdk16, Cdkn2c, Cep15, Cep162, Cep41, Cep57l1,
Cert1, Chml, Chst14, Ciita, Cimap1b, Cish, Cited2, Cldn4, Clec1b, Cmpk2, Cnot6, Cobll1, Coq8b, Cox5b, Cpeb3, Cpeb4, Cpsf2, Crebbp, Crem, Cstb, Cwc25, Cxcl10, Cxcl11, Cxcl14, Cxcl17,
Cxcl9, Cyb561d1, Cyp11b2, Cyp1b1, D330041H03Rik, D730045A05Rik, Dact1, Dbp, Dclre1a, Dclre1c, Dctn5, Dda1, Ddit4, Ddx19b, Dennd4a, Dgki, Dlx4os, Dlx6os2, Dmgdh, Dnaja1, Dock6, Dok3, Drc7, Dtx2, Duoxa2,
Dusp1, E2f7, Edc4, Edn2, Efr3a, Egr1, Ehbp1l1, Ehmt2, Eif2ak2, Eif4e, Elavl2, Elmo1, Emilin1, Eno3, Enpp2, Ep300, Epb41l1, Erbin, Erp44, Esco2, Etv3, Etv5, F9, Fam124a, Fam98a,
Fas, Fasl, Fat2, Fbxl9, Fbxo2, Fbxo5, Fcer1g, Fcf1, Fcgr1, Fermt2, Fga, Fhod1, Fip1l1, Fos, Fosb, Fosl1, Fyn, G630025P09Rik, G730013B05Rik, Gabpb1, Gabra1, Gal3st1, Ganab, Gart, Gatb,
Gbp11, Gbp2b, Gbp3, Gbp5, Gbp7, Gen1, Gfap, Gh, Ghr, Glod4, Glra2, Gltpd2, Glycam1, Gm10069, Gm14204, Gm15772, Gm15941, Gm1715, Gm4262, Gm8179, Gmppb, Gnb3, Gngt2, Gnl3, Gpr179,
Gramd2a, Grem1, Grhl1, Grk1, Gsk3a, Gt(ROSA)26Sor, Gtf3c5, H1f2, H2-Aa, H2-K1, H2-M1, H2-M10.1, H2-M10.3, H2-M10.5, H2-M10.6, H2-M11, H2-M3, H2-M9, H2-Q1, H2-Q4, H6pd, Hace1, Hcn3, Herc6, Hey1,
Hhatl, Hjv, Homer2, Hook2, Hoxa2, Hoxb3, Hoxb4, Hoxb7, Hoxb8, Hs6st2, Hsd3b7, Icam1, Id3, Ifi30, Ifi35, Ifi44, Ifih1, Ifit1, Ifit1bl2, Ifit2, Ifit3, Ifna13, Ifna4, Ifnar1, Ifnar2,
Ifnb1, Ifng, Ifngr1, Ifngr2, Ift80, Igtp, Iigp1, Ikzf4, Il13ra1, Il18bp, Il22, Il2ra, Il6, Ilk, Ints5, Irak4, Irf1, Irf2, Irf2bp1, Irf4, Irf5, Irf6, Irf7, Irf8, Irf9,
Irgm1, Isg15, Itih1, Itih4, Itpkc, Jade3, Jak1, Jak2, Jak3, Jun, Kcnk6, Kcnq4, Kdelr1, Kera, Kif14, Kif4, Kit, Kitl, Klf5, Krabd3, Krtap15-1, Kxd1, Lck, Lcmt2, Lcn5,
Lep, Lgals3bp, Lmo1, Lpo, Lpp, Lppos, Lrp1b, Lrrc8a, Lrrc8b, Lrwd1, Lta, Ly6h, Lyn, Mad2l2, Magi1, Mak16, Man1a, Map2k3, Map3k14, Mapk1, Mapk12, Mapk14, Mapk3, Mapk8ip3, Marchf11,
Masp2, Mdc1, Med1, Med24, Med9, Mir106b, Mir1193, Mir1197, Mir133c, Mir145a, Mir146b, Mir154, Mir1895, Mir1904, Mir1907, Mir1938, Mir1956, Mir1969, Mir207, Mir25, Mir26b, Mir3064, Mir3081, Mir3083, Mir3089,
Mir3099, Mir3100, Mir323, Mir328, Mir329, Mir369, Mir377, Mir381, Mir3964, Mir409, Mir410, Mir412, Mir451a, Mir466j, Mir467g, Mir487b, Mir494, Mir496a, Mir5097, Mir5113, Mir5126, Mir5130, Mir539, Mir541, Mir543,
Mir599, Mir6244, Mir6341, Mir6342, Mir6346, Mir6357, Mir6368, Mir6379, Mir6390, Mir6397, Mir6402, Mir6414, Mir6419, Mir666, Mir679, Mir682, Mir687, Mir706, Mir710, Mir711, Mir713, Mir717, Mir758, Mir759, Mir873b,
Mir92b, Mir93, Mllt10, Mllt6, mmu-let-7b-3p, mmu-let-7b-5p, mmu-let-7c-2-3p, mmu-let-7c-5p, mmu-miR-106b-3p, mmu-miR-106b-5p, mmu-miR-1193-3p, mmu-miR-1193-5p, mmu-miR-1197-3p, mmu-miR-1197-5p, mmu-miR-1251-3p, mmu-miR-1251-5p, mmu-miR-128-2-5p, mmu-miR-128-3p, mmu-miR-130a-3p, mmu-miR-130a-5p, mmu-miR-132-3p, mmu-miR-132-5p, mmu-miR-135a-1-3p, mmu-miR-135a-5p, mmu-miR-144-3p,
mmu-miR-144-5p, mmu-miR-145a-3p, mmu-miR-145a-5p, mmu-miR-146b-3p, mmu-miR-146b-5p, mmu-miR-148b-3p, mmu-miR-148b-5p, mmu-miR-150-3p, mmu-miR-150-5p, mmu-miR-154-3p, mmu-miR-154-5p, mmu-miR-15b-3p, mmu-miR-15b-5p, mmu-miR-16-2-3p, mmu-miR-16-5p, mmu-miR-181a-1-3p, mmu-miR-181a-5p, mmu-miR-181b-1-3p, mmu-miR-181b-5p, mmu-miR-183-3p, mmu-miR-183-5p, mmu-miR-1843a-3p, mmu-miR-1843a-5p, mmu-miR-1897-3p, mmu-miR-1897-5p,
mmu-miR-1929-3p, mmu-miR-1929-5p, mmu-miR-1957b, mmu-miR-1966-3p, mmu-miR-1966-5p, mmu-miR-1b-3p, mmu-miR-1b-5p, mmu-miR-212-3p, mmu-miR-212-5p, mmu-miR-218-1-3p, mmu-miR-218-2-3p, mmu-miR-218-5p, mmu-miR-25-3p, mmu-miR-25-5p, mmu-miR-26b-3p, mmu-miR-26b-5p, mmu-miR-297c-3p, mmu-miR-297c-5p, mmu-miR-3064-3p, mmu-miR-3064-5p, mmu-miR-3067-3p, mmu-miR-3067-5p, mmu-miR-3068-3p, mmu-miR-3068-5p, mmu-miR-3081-3p,
mmu-miR-3081-5p, mmu-miR-3083-3p, mmu-miR-3083-5p, mmu-miR-3084-3p, mmu-miR-3084-5p, mmu-miR-3089-3p, mmu-miR-3089-5p, mmu-miR-3092-3p, mmu-miR-3092-5p, mmu-miR-3098-3p, mmu-miR-3098-5p, mmu-miR-3099-3p, mmu-miR-3099-5p, mmu-miR-3100-3p, mmu-miR-3100-5p, mmu-miR-3110-3p, mmu-miR-3110-5p, mmu-miR-323-3p, mmu-miR-323-5p, mmu-miR-324-3p, mmu-miR-324-5p, mmu-miR-328-3p, mmu-miR-328-5p, mmu-miR-329-3p, mmu-miR-329-5p,
mmu-miR-344f-3p, mmu-miR-344f-5p, mmu-miR-361-3p, mmu-miR-361-5p, mmu-miR-369-3p, mmu-miR-369-5p, mmu-miR-374c-3p, mmu-miR-374c-5p, mmu-miR-377-3p, mmu-miR-377-5p, mmu-miR-381-3p, mmu-miR-381-5p, mmu-miR-384-3p, mmu-miR-384-5p, mmu-miR-409-3p, mmu-miR-409-5p, mmu-miR-410-3p, mmu-miR-410-5p, mmu-miR-412-3p, mmu-miR-412-5p, mmu-miR-463-3p, mmu-miR-463-5p, mmu-miR-465a-3p, mmu-miR-465a-5p, mmu-miR-465b-3p,
mmu-miR-465b-5p, mmu-miR-466a-3p, mmu-miR-466a-5p, mmu-miR-466p-3p, mmu-miR-466p-5p, mmu-miR-467d-3p, mmu-miR-467d-5p, mmu-miR-467e-3p, mmu-miR-467e-5p, mmu-miR-470-3p, mmu-miR-470-5p, mmu-miR-483-3p, mmu-miR-483-5p, mmu-miR-487b-3p, mmu-miR-487b-5p, mmu-miR-494-3p, mmu-miR-494-5p, mmu-miR-496a-3p, mmu-miR-496a-5p, mmu-miR-5129-3p, mmu-miR-5129-5p, mmu-miR-539-3p, mmu-miR-539-5p, mmu-miR-541-3p, mmu-miR-541-5p,
mmu-miR-543-3p, mmu-miR-543-5p, mmu-miR-544-3p, mmu-miR-544-5p, mmu-miR-551b-3p, mmu-miR-551b-5p, mmu-miR-5615-5p, mmu-miR-666-3p, mmu-miR-666-5p, mmu-miR-669a-3p, mmu-miR-669a-5p, mmu-miR-669c-3p, mmu-miR-669c-5p, mmu-miR-679-3p, mmu-miR-679-5p, mmu-miR-692, mmu-miR-758-3p, mmu-miR-758-5p, mmu-miR-770-3p, mmu-miR-770-5p, mmu-miR-871-3p, mmu-miR-871-5p, mmu-miR-875-3p, mmu-miR-875-5p, mmu-miR-877-3p,
mmu-miR-877-5p, mmu-miR-878-3p, mmu-miR-878-5p, mmu-miR-880-3p, mmu-miR-880-5p, mmu-miR-881-3p, mmu-miR-881-5p, mmu-miR-92b-3p, mmu-miR-92b-5p, mmu-miR-93-3p, mmu-miR-93-5p, mmu-miR-96-3p, mmu-miR-96-5p, Mnt, Morrbid, Mpped2, Mpzl3, Mroh5, Mroh8, Mrpl10, Mrpl34, Mt1, Mt2, Mta2, Mtor,
Myc, Myd88, Myo1d, Ncdn, Ndufaf7, Ndufs2, Nedd8, Neurl2, Nfe2, Nkx2-1, Noa1, Nop9, Nos2, Nppc, Nptx2, Nr2f1os, Nras, Nt5c2, Ntf3, Nucleolin, Oas1d, Oas1e, Oas1f, Oas1h, Oas3,
Oasl1, Oasl2, Oca2, Odad3, Odc1, Onecut2, Orc4, Oscar, Osm, Oxa1l, Oxr1, Parp12, Parp14, Pars2, Pcdhb16, Pcdhb2, Pcdhga3, Pcdhgb5, Pcolce, Pcsk5, Pdcd4, Pdf, Pdlim2, Pfkp, Pgf,
Pheta2, Pias1, Pias2, Pias3, Pias4, Pik3r1, Pik3r5, Pim1, Pitpnb, Pklr, Pla2g3, Plaur, Plcg1, Plec, Pml, Pnkd, Pola1, Pold3, Polg2, Polr1a, Polr2a, Pparg, Ppme1, Ppp2ca, Ppp2cb,
Ppp2r1a, Ppp2r1b, Ppp2r2a, Ppp2r2b, Ppp2r2c, Ppp2r2d, Ppp2r3a, Pprc1, Prag1, Prkcq, Prkd1, Prl, Prl2a1, Prl3a1, Prl3b1, Prl3c1, Prl4a1, Prl5a1, Prl7a1, Prl7b1, Prl7c1, Prl7d1, Prl8a1, Prl8a2, Prl8a9,
Prlr, Prmt1, Prok1, Prpf4, Prph, Prr3, Prss27, Psd, Psenen, Psmd3, Ptges3l, Ptgfrn, Ptpn11, Ptpn2, Pts, Pusl1, R3hdm2, Rab10, Rack1, Rad54l2, Rae1, Ranbp1, Rap1b, Rapsn, Rarg,
Rasa1, Rbis, Rbpj, Rdh1, Recql, Rer1, Rfx6, Rgl3, Rgs20, Rhbdf1, Rhoc, Ripk1, Rit1, Rnf214, Rnf41, Rp1l1, Rpa3, Rpl26, Rras, Rreb1, Rsad2, Rtp4, S100pbp, Sack1h, Sall1,
Sarm1, Satb1, Scaf11, Scap, Scgb1a1, Scgb3a2, Sco2, Sdf2, Sdhaf2, Sephs1, Serpini1, Sertad3, Sf3b2, Shank2, Shh, Shtn1, Sim2, Six6, Skic2, Slc13a1, Slc25a14, Slc25a17, Slc26a6, Slc6a7, Slc9a5,
Slc9a6, Smad7, Smcr8, Sncb, Snord37, Snx14, Socs1, Socs2, Socs3, Socs4, Socs5, Socs7, Sod1, Sos2, Sp8, Spag4, Spef1, Sphk1, Spin4, Sptbn2, Srsf5, Ssbp4, Stat1, Stat3, Stat5a,
Stat5b, Stat6, Stau1, Steap4, Sumo1, Sympk, Syt1, Syt5, Syt6, Taf11, Tal1, Tap1, Tbx15, Tbx2, Tbx21, Tfap2c, Tgfb3, Tgtp1, Thpo, Ticrr, Tlcd1, Tlr3, Tm7sf2, Tmed2, Tmed5,
Tmem108, Tmem129, Tmem138, Tmem190, Tmem253, Tmem43, Tmem60, Tmem74b, Tmprss13, Tnf, Tnfrsf8, Tnpo3, Tradd, Traf2, Traf6, Trappc11, Trim10, Trim15, Trim21, Trim3, Trim30a, Trip12, Trp53, Tshz1, Ttc9c,
Txndc17, Tyk2, Tymp, Uba7, Ubc, Ube2e1, Ube2k, Ube2v2, Ube3d, Ubtf, Uchl5, Uqcrh, Usp18, Usp32, Usp6nl, Usp9x, Vamp7, Vasn, Vcam1, Vcan, Vdr, Vegfa, Vegfb, Vegfc, Vegfd,
Vip, Vrk1, Vrk3, Wdr24, Wnt4, Wnt5a, Wsb1, Xkr6, Yes1, Zbp1, Zbtb3, Zbtb41, Zc3h11d, Zc3hc1, Zcwpw1, Zdhhc5, Zfp148, Zfp384, Zfp407, Zfp444, Zfp566, Zfp689, Zfp800, Zkscan6, Zpld1
